Organism: Macaca mulatta
Source: Gene Ontology annotations
Aspect: molecular function
Evidence codes: IEA electronic annotation

Genes annotated directly (1):
- TXNRD1 (thioredoxin reductase 1): enables, IEA

GO term: methylseleninic acid reductase activity
Catalysis of the reaction: NADPH + H+ + CH3SeO2H = NADP+ + CH3SeOH + H2O.
Identifier: GO:0098626
Parent terms: is a oxidoreductase activity, acting on NAD(P)H
